microRNA set: Keloid
Species: Homo sapiens
Database: miEAA, HMDD precursor

microRNAs (6):
hsa-mir-181a-2, hsa-mir-185, hsa-mir-196a-1, hsa-mir-196a-2, hsa-mir-205, hsa-mir-21
